Transcription factor: RBCK1 (RANBP2-type and C3HC4-type zinc finger containing 1)
Species: Homo sapiens
Database: ChEA3 tissue library, circulatory
Content: genes co-expressed with the factor in samples of this tissue

Co-expressed genes (300):
SUPT5H, GRINA, UNC93B1, RHBDD3, TICAM1, STRN4, ZNF319, ZNF777, NAPA, TRIP6, CEP170B, SGTA, AP5Z1, ZC3H3, XAB2, OGFR, ZNF316, LRSAM1, VPS37C, ZYX, PLEKHM2, SHISA5, ARL8A, TFE3, ZNF598,
SIRT6, CLASRP, HPX, PISD, RNF31, ZNF768, PPAN-P2RY11, SLC25A28, ANO7L1, GMEB2, SART1, REXO4, IRF2BP1, KCTD13, ADPRS, SCAF1, ZNF696, CACTIN, NFKBIL1, SHFL, AP3D1, R3HDM4, GTF2F1, TMEM115, HGS,
GET4, LY6E, EEFSEC, PPP6R1, RELA, ASMTL, UBE2J2, ZNF628, TMCO4, ATP13A1, MBD1, AOC2, TAB1, ZNF653, FARSA, KLF16, FBRS, MAPK7, CFAP410, CDC42EP1, MED16, GDF15, HIRA, TPRN, TRMT1,
APC2, TWNK, CCDC71, SNAPC4, ARHGAP39, RAPGEFL1, METTL25B, TRIP10, TBKBP1, MAP3K10, CRTC2, STX5, HPS1, PRKRIP1, PYCR2, TSSK5P, EMC6, ASCC2, CSNK1D, PRCC, PPP1R12C, PYY2, CMTR1, DNAJB12, DDRGK1,
MAP2K2, STX1A, SLX9, BSG, EHD1, MTCH1, ESS2, PEX14, PARP10, AC068134.10, ZNF205, SUPT6H, ZFP41, WDR25, PML, TRIM26, ASB6, FKBP8, PPP1R18, NLGN3, C17orf100, SLC3A2, NCOR2, TMEM222, POLDIP2,
RP4-740C4.5, TAF6, AC005077.14, DOHH, EPHA2, VPS9D1, DNPEP, LRRC14, TOLLIP, ATP6V0C, CCDC137, KPTN, CAPN15, RHBDD2, MIER2, OTUD5, PARS2, ZNF574, COPE, TBC1D10B, MYBBP1A, NDOR1, CC2D1A, RUSF1, RBM42,
MRPL4, KRT8P12, FRS3, KCTD5, SBNO2, SCAMP4, AXIN1, SSH3, ZNF512B, TSSC4, ZNF425, GPR137, MYDGF, ZNF837, ZNF408, CDC37, ZNF335, COMT, ANKRD24, GSK3A, FBXO17, PLOD3, COASY, CIZ1, TMEM161A,
SRC, LMF2, ZNHIT2, KLC2, OSGIN1, LASP1, MTX1, FLYWCH1, RMDN3, RPTOR, PPAN, NOC4L, CNOT3, STUB1, NR1D1, BCAN, METAP1D, SCRIB, PTDSS2, CCDC124, AMOTL2, SLC25A22, RAB24, MEN1, WDR81,
PYY, RIPOR1, WDR45B, DCAF15, INTS5, RAB5C, AMH, MAP7D1, HDAC10, SLC5A11, REM2, ZNF282, SLC52A2, BCL2L1, TSNARE1, TESK1, GNG3, GNB2, MUL1, SPNS1, SCYL1, ZNF787, BAHD1, MAEA, OVGP1,
CLCN7, ZSWIM9, PRICKLE3, SCAMP3, ATG4B, HGFAC, SLC4A2, DPP7, DHX58, TECTA, TRMT61A, ZFPL1, TMEM259, ARHGDIA, TMEM86B, CRAT, SCO2, USP20, DHX37, KTI12, TBC1D25, AKT1S1, TRADD, FHL3, FDX2,
DDX49, RP11-330H6.5, RAB11FIP5, FASTK, WDR18, BORCS8-MEF2B, RASSF1, NSMF, DNAJC11, RNF123, ARMC5, DHX34, SPPL2B, PTPN23, GAK, SLC66A1, UPF1, UBQLN4, KLHL29, SQSTM1, POLR2E, ST3GAL3, NLRX1, DECR2, HSF1,
CLPTM1, ZNF865, FAM53A, POLRMT, ABCF3, B4GALT2, SYMPK, SDF4, UCK1, DNAJB2, GPR108, MAP1S, UCN, VARS1, TXNDC11, PRR22, LZTS2, ZER1, PNPLA2, TPD52L2, TMEM11, TSSK6, NECTIN2, CHERP, DAPK3
